Organism: Homo sapiens
Source: miEAA, GO Annotations indirect mature

microRNAs (889):
hsa-miR-486-5p, hsa-let-7b-5p, hsa-miR-6782-3p, hsa-miR-4658, hsa-miR-380-3p, hsa-miR-548az-3p, hsa-miR-6756-5p, hsa-miR-1225-5p, hsa-miR-7161-5p, hsa-miR-3919, hsa-miR-4799-3p, hsa-miR-127-5p, hsa-let-7a-5p, hsa-miR-128-3p, hsa-miR-3191-5p, hsa-miR-6776-3p, hsa-miR-320d, hsa-miR-5093, hsa-miR-6870-5p, hsa-miR-1-3p, hsa-miR-4765, hsa-miR-320e, hsa-miR-4481, hsa-miR-370-3p, hsa-miR-759,
hsa-miR-4643, hsa-miR-6088, hsa-miR-1305, hsa-miR-493-5p, hsa-miR-6885-3p, hsa-miR-4511, hsa-miR-299-5p, hsa-miR-3150a-3p, hsa-miR-548aq-3p, hsa-miR-5692a, hsa-miR-1293, hsa-miR-548aj-5p, hsa-miR-206, hsa-miR-302b-3p, hsa-miR-367-3p, hsa-miR-525-3p, hsa-miR-1233-3p, hsa-miR-6516-5p, hsa-miR-3921, hsa-miR-874-3p, hsa-miR-382-3p, hsa-miR-431-5p, hsa-miR-6864-3p, hsa-miR-3913-5p, hsa-miR-1228-3p,
hsa-miR-6764-5p, hsa-miR-513a-3p, hsa-miR-1295a, hsa-miR-766-5p, hsa-miR-339-5p, hsa-miR-548b-3p, hsa-miR-1291, hsa-miR-138-5p, hsa-miR-4251, hsa-miR-196a-5p, hsa-miR-30c-2-3p, hsa-miR-6856-5p, hsa-miR-3909, hsa-miR-5683, hsa-miR-6500-5p, hsa-miR-200c-3p, hsa-miR-15b-5p, hsa-miR-6806-3p, hsa-miR-3612, hsa-miR-4691-3p, hsa-miR-4328, hsa-miR-508-5p, hsa-miR-4728-3p, hsa-miR-6855-5p, hsa-miR-890,
hsa-miR-218-5p, hsa-miR-876-3p, hsa-miR-7856-5p, hsa-miR-6818-5p, hsa-miR-2467-3p, hsa-miR-615-3p, hsa-miR-3926, hsa-miR-93-3p, hsa-miR-455-3p, hsa-miR-875-3p, hsa-miR-4789-5p, hsa-miR-216b-3p, hsa-miR-10a-5p, hsa-miR-450b-5p, hsa-miR-20a-5p, hsa-miR-4779, hsa-miR-6727-3p, hsa-miR-18a-5p, hsa-miR-6083, hsa-miR-4723-5p, hsa-let-7i-5p, hsa-miR-4282, hsa-miR-6768-5p, hsa-miR-1224-3p, hsa-miR-5009-5p,
hsa-miR-539-3p, hsa-miR-523-5p, hsa-miR-676-5p, hsa-miR-18b-3p, hsa-miR-4778-3p, hsa-miR-4644, hsa-miR-374b-5p, hsa-miR-375-3p, hsa-miR-518e-5p, hsa-miR-4507, hsa-miR-3150b-3p, hsa-miR-139-3p, hsa-miR-1343-5p, hsa-miR-4796-3p, hsa-miR-659-3p, hsa-miR-6831-3p, hsa-miR-6073, hsa-miR-3680-3p, hsa-miR-373-3p, hsa-let-7f-2-3p, hsa-miR-8076, hsa-miR-146a-3p, hsa-miR-330-3p, hsa-miR-3915, hsa-miR-4748,
hsa-miR-877-5p, hsa-miR-296-3p, hsa-miR-519b-5p, hsa-miR-548ap-3p, hsa-miR-6720-5p, hsa-miR-4758-5p, hsa-miR-4646-5p, hsa-miR-1202, hsa-miR-374a-5p, hsa-miR-3944-5p, hsa-miR-7515, hsa-miR-650, hsa-miR-432-5p, hsa-miR-5006-5p, hsa-miR-7705, hsa-miR-520a-3p, hsa-miR-8081, hsa-miR-5011-5p, hsa-miR-520b-3p, hsa-miR-887-5p, hsa-miR-4660, hsa-miR-6859-3p, hsa-miR-204-3p, hsa-miR-382-5p, hsa-miR-194-5p,
hsa-miR-3646, hsa-miR-4294, hsa-miR-6895-3p, hsa-miR-4454, hsa-miR-661, hsa-miR-450b-3p, hsa-miR-524-3p, hsa-miR-6513-3p, hsa-miR-1257, hsa-miR-548s, hsa-let-7f-1-3p, hsa-miR-7106-5p, hsa-miR-944, hsa-miR-548j-3p, hsa-miR-618, hsa-miR-545-3p, hsa-miR-6857-5p, hsa-miR-4689, hsa-miR-4513, hsa-miR-1253, hsa-miR-183-5p, hsa-miR-548d-3p, hsa-miR-200b-3p, hsa-miR-6760-5p, hsa-miR-6857-3p,
hsa-miR-5088-3p, hsa-miR-3973, hsa-miR-4797-5p, hsa-miR-1229-5p, hsa-miR-4757-5p, hsa-miR-6716-5p, hsa-miR-6870-3p, hsa-miR-6877-3p, hsa-miR-432-3p, hsa-miR-503-5p, hsa-miR-8055, hsa-miR-3192-5p, hsa-miR-4329, hsa-miR-6512-3p, hsa-miR-4720-5p, hsa-miR-504-3p, hsa-miR-4635, hsa-miR-6803-5p, hsa-miR-29b-3p, hsa-miR-499b-5p, hsa-miR-6816-3p, hsa-miR-4432, hsa-miR-518a-5p, hsa-miR-4280, hsa-miR-6752-3p,
hsa-miR-6819-3p, hsa-miR-548aa, hsa-miR-3122, hsa-miR-216a-3p, hsa-miR-1224-5p, hsa-miR-3606-3p, hsa-miR-4535, hsa-miR-423-3p, hsa-miR-4477b, hsa-miR-5703, hsa-miR-3686, hsa-miR-4439, hsa-miR-371b-5p, hsa-miR-369-5p, hsa-miR-7111-5p, hsa-miR-485-3p, hsa-miR-6747-3p, hsa-miR-1283, hsa-miR-326, hsa-miR-361-3p, hsa-miR-3154, hsa-miR-4633-3p, hsa-miR-652-3p, hsa-miR-6500-3p, hsa-miR-4271,
hsa-miR-1976, hsa-miR-593-3p, hsa-miR-4725-5p, hsa-miR-1238-5p, hsa-miR-1236-3p, hsa-miR-598-3p, hsa-miR-3691-3p, hsa-miR-5196-5p, hsa-miR-4645-3p, hsa-miR-519d-3p, hsa-miR-4512, hsa-miR-6783-5p, hsa-miR-129-5p, hsa-miR-3175, hsa-miR-340-5p, hsa-miR-372-5p, hsa-miR-7109-5p, hsa-miR-938, hsa-miR-25-3p, hsa-miR-3914, hsa-miR-6739-5p, hsa-miR-1229-3p, hsa-miR-518d-5p, hsa-miR-512-3p, hsa-miR-6864-5p,
hsa-miR-5000-3p, hsa-miR-498-5p, hsa-miR-34a-5p, hsa-miR-3681-3p, hsa-miR-3928-5p, hsa-miR-342-3p, hsa-miR-940, hsa-miR-29c-3p, hsa-miR-450a-2-3p, hsa-miR-4499, hsa-miR-32-5p, hsa-miR-4712-3p, hsa-miR-130b-5p, hsa-miR-6825-5p, hsa-miR-4323, hsa-miR-30a-5p, hsa-miR-363-3p, hsa-miR-3922-3p, hsa-miR-8085, hsa-miR-137-3p, hsa-miR-2114-5p, hsa-miR-3190-5p, hsa-miR-6769a-5p, hsa-miR-1261, hsa-miR-378a-3p,
hsa-miR-1298-3p, hsa-miR-544b, hsa-miR-6758-5p, hsa-let-7e-5p, hsa-miR-1468-3p, hsa-miR-203b-5p, hsa-miR-92a-3p, hsa-miR-4653-5p, hsa-miR-302d-3p, hsa-miR-532-5p, hsa-miR-27a-3p, hsa-miR-4453, hsa-miR-329-3p, hsa-miR-3167, hsa-miR-3941, hsa-miR-6766-5p, hsa-miR-8077, hsa-miR-4778-5p, hsa-miR-548h-3p, hsa-miR-520g-3p, hsa-miR-195-5p, hsa-miR-379-3p, hsa-miR-9-3p, hsa-miR-548z, hsa-miR-23a-3p,
hsa-miR-19a-3p, hsa-miR-491-5p, hsa-miR-4663, hsa-miR-548t-5p, hsa-miR-651-3p, hsa-miR-187-3p, hsa-miR-186-5p, hsa-miR-4665-3p, hsa-miR-7151-3p, hsa-miR-4662b, hsa-miR-548n, hsa-miR-96-5p, hsa-miR-3135b, hsa-miR-124-3p, hsa-miR-3140-3p, hsa-miR-28-5p, hsa-miR-6893-5p, hsa-miR-6126, hsa-miR-4421, hsa-miR-369-3p, hsa-miR-216a-5p, hsa-miR-623, hsa-miR-4789-3p, hsa-miR-4316, hsa-miR-5588-5p,
hsa-miR-548ac, hsa-miR-4710, hsa-miR-328-3p, hsa-miR-3972, hsa-miR-142-3p, hsa-miR-4277, hsa-miR-3654, hsa-miR-590-3p, hsa-miR-6880-5p, hsa-miR-204-5p, hsa-miR-100-5p, hsa-miR-1285-3p, hsa-miR-1245a, hsa-miR-6797-5p, hsa-miR-499b-3p, hsa-miR-1303, hsa-miR-496, hsa-miR-329-5p, hsa-miR-4739, hsa-miR-585-5p, hsa-miR-429, hsa-miR-365a-5p, hsa-miR-1827, hsa-miR-6745, hsa-miR-4324,
hsa-miR-4722-5p, hsa-miR-29b-2-5p, hsa-miR-544a, hsa-miR-4731-5p, hsa-miR-22-3p, hsa-miR-5197-3p, hsa-miR-503-3p, hsa-miR-6808-5p, hsa-miR-8057, hsa-miR-6731-5p, hsa-miR-6775-3p, hsa-miR-6077, hsa-miR-214-5p, hsa-miR-4676-5p, hsa-miR-4259, hsa-miR-5589-3p, hsa-miR-144-3p, hsa-miR-5699-3p, hsa-miR-6815-5p, hsa-miR-548f-3p, hsa-miR-616-5p, hsa-miR-1304-5p, hsa-miR-1292-3p, hsa-miR-188-5p, hsa-miR-6812-5p,
hsa-miR-215-5p, hsa-miR-499a-3p, hsa-miR-5191, hsa-miR-302a-3p, hsa-miR-378a-5p, hsa-miR-6867-5p, hsa-miR-6737-5p, hsa-miR-6876-3p, hsa-miR-3605-5p, hsa-miR-3159, hsa-miR-548ah-3p, hsa-miR-1289, hsa-miR-192-5p, hsa-miR-6821-3p, hsa-miR-5003-3p, hsa-miR-6893-3p, hsa-miR-30c-1-3p, hsa-miR-6838-3p, hsa-miR-130b-3p, hsa-miR-1248, hsa-miR-5682, hsa-miR-4726-3p, hsa-miR-605-5p, hsa-miR-7843-5p, hsa-miR-103a-3p,
hsa-miR-548bb-3p, hsa-miR-4790-3p, hsa-miR-6129, hsa-miR-4742-3p, hsa-miR-193b-3p, hsa-miR-3188, hsa-miR-466, hsa-miR-148b-3p, hsa-miR-4309, hsa-miR-6801-5p, hsa-miR-340-3p, hsa-miR-181d-5p, hsa-miR-4793-3p, hsa-miR-345-3p, hsa-miR-939-5p, hsa-miR-98-3p, hsa-miR-6761-5p, hsa-miR-4327, hsa-miR-6751-5p, hsa-miR-767-5p, hsa-miR-3126-3p, hsa-miR-4525, hsa-miR-4495, hsa-miR-5010-5p, hsa-miR-630,
hsa-miR-92b-5p, hsa-miR-4304, hsa-miR-101-3p, hsa-miR-6847-5p, hsa-miR-3611, hsa-miR-380-5p, hsa-miR-769-5p, hsa-miR-5197-5p, hsa-miR-4464, hsa-miR-17-5p, hsa-miR-141-5p, hsa-miR-557, hsa-miR-4516, hsa-miR-4306, hsa-miR-4776-5p, hsa-miR-4668-5p, hsa-miR-1913, hsa-miR-1307-3p, hsa-miR-610, hsa-miR-876-5p, hsa-miR-6780b-5p, hsa-miR-589-5p, hsa-miR-27b-3p, hsa-miR-4501, hsa-miR-3194-5p,
hsa-miR-99b-5p, hsa-miR-548l, hsa-miR-338-3p, hsa-miR-873-3p, hsa-miR-548e-5p, hsa-miR-522-3p, hsa-miR-6744-3p, hsa-miR-4452, hsa-miR-224-3p, hsa-miR-6790-5p, hsa-miR-191-3p, hsa-miR-6738-3p, hsa-miR-6759-5p, hsa-miR-9500, hsa-miR-5699-5p, hsa-miR-1185-1-3p, hsa-miR-143-5p, hsa-miR-6796-3p, hsa-miR-4312, hsa-miR-5572, hsa-miR-758-3p, hsa-miR-362-3p, hsa-miR-6832-3p, hsa-miR-3121-5p, hsa-miR-4279,
hsa-miR-548c-3p, hsa-miR-4795-5p, hsa-miR-769-3p, hsa-miR-520c-3p, hsa-miR-4777-5p, hsa-miR-4755-3p, hsa-miR-2053, hsa-miR-1236-5p, hsa-miR-1301-3p, hsa-miR-143-3p, hsa-miR-6732-3p, hsa-miR-4659a-3p, hsa-miR-548f-5p, hsa-miR-568, hsa-miR-6878-3p, hsa-miR-4756-3p, hsa-miR-183-3p, hsa-miR-6824-5p, hsa-miR-513c-3p, hsa-miR-190a-3p, hsa-miR-3912-3p, hsa-miR-182-5p, hsa-miR-331-3p, hsa-miR-519c-5p, hsa-miR-539-5p,
hsa-miR-4284, hsa-miR-4738-3p, hsa-miR-302c-3p, hsa-miR-548av-3p, hsa-miR-4715-5p, hsa-miR-3171, hsa-miR-6868-5p, hsa-miR-6718-5p, hsa-miR-1277-5p, hsa-miR-212-5p, hsa-miR-3153, hsa-miR-520h, hsa-miR-16-5p, hsa-miR-6079, hsa-miR-376c-3p, hsa-miR-5681a, hsa-miR-1234-3p, hsa-miR-3616-3p, hsa-miR-8058, hsa-miR-29a-3p, hsa-miR-5698, hsa-miR-100-3p, hsa-miR-4725-3p, hsa-miR-6124, hsa-miR-6733-5p,
hsa-miR-1249-5p, hsa-miR-495-5p, hsa-miR-7703, hsa-miR-3118, hsa-miR-6836-5p, hsa-miR-129-1-3p, hsa-miR-9-5p, hsa-miR-155-5p, hsa-miR-221-3p, hsa-miR-3678-3p, hsa-miR-6075, hsa-miR-4289, hsa-miR-5692c, hsa-miR-520e-3p, hsa-miR-2392, hsa-miR-6838-5p, hsa-miR-6849-3p, hsa-miR-4664-5p, hsa-miR-324-5p, hsa-miR-4436a, hsa-miR-6787-3p, hsa-miR-629-5p, hsa-miR-3176, hsa-miR-7-5p, hsa-miR-4699-5p,
hsa-miR-3163, hsa-miR-507, hsa-miR-302c-5p, hsa-miR-520g-5p, hsa-miR-106b-5p, hsa-miR-6819-5p, hsa-miR-760, hsa-miR-4756-5p, hsa-miR-6769b-5p, hsa-miR-937-5p, hsa-miR-8079, hsa-miR-548x-3p, hsa-miR-1228-5p, hsa-miR-4665-5p, hsa-miR-6513-5p, hsa-miR-766-3p, hsa-miR-412-3p, hsa-miR-656-3p, hsa-miR-3613-3p, hsa-miR-411-3p, hsa-miR-6507-5p, hsa-miR-548az-5p, hsa-miR-6873-5p, hsa-miR-192-3p, hsa-miR-320b,
hsa-miR-6827-3p, hsa-miR-6810-5p, hsa-miR-5693, hsa-miR-151a-3p, hsa-miR-6872-3p, hsa-miR-181a-5p, hsa-miR-3128, hsa-miR-4745-5p, hsa-miR-4434, hsa-miR-5587-5p, hsa-miR-634, hsa-miR-1321, hsa-miR-4768-3p, hsa-miR-6506-5p, hsa-miR-1294, hsa-miR-4494, hsa-miR-4252, hsa-miR-185-5p, hsa-miR-4311, hsa-miR-548am-3p, hsa-miR-26a-5p, hsa-miR-4760-5p, hsa-miR-6846-3p, hsa-miR-92a-1-5p, hsa-miR-6132,
hsa-miR-765, hsa-miR-487a-5p, hsa-miR-613, hsa-let-7i-3p, hsa-miR-3148, hsa-miR-4651, hsa-miR-5702, hsa-miR-518f-5p, hsa-miR-6089, hsa-miR-519a-5p, hsa-miR-423-5p, hsa-miR-342-5p, hsa-miR-6763-5p, hsa-miR-6778-3p, hsa-miR-6772-5p, hsa-miR-3662, hsa-miR-4531, hsa-miR-4770, hsa-miR-3143, hsa-miR-134-5p, hsa-miR-4719, hsa-miR-4751, hsa-miR-671-5p, hsa-miR-563, hsa-miR-4503,
hsa-let-7a-3p, hsa-miR-526a-5p, hsa-miR-4524a-3p, hsa-miR-5589-5p, hsa-miR-516b-5p, hsa-miR-4775, hsa-miR-20b-5p, hsa-miR-4429, hsa-miR-6790-3p, hsa-miR-6788-5p, hsa-miR-5004-3p, hsa-miR-497-5p, hsa-miR-6840-3p, hsa-miR-7160-5p, hsa-miR-186-3p, hsa-miR-4430, hsa-miR-802, hsa-miR-1281, hsa-miR-4426, hsa-miR-487b-5p, hsa-miR-1245b-3p, hsa-miR-924, hsa-miR-4747-5p, hsa-miR-5047, hsa-miR-222-3p,
hsa-miR-7850-5p, hsa-miR-15a-5p, hsa-miR-625-5p, hsa-miR-4698, hsa-miR-6822-3p, hsa-miR-3170, hsa-miR-6894-5p, hsa-miR-5690, hsa-miR-7-1-3p, hsa-miR-150-5p, hsa-miR-24-3p, hsa-miR-4450, hsa-miR-6130, hsa-miR-575, hsa-miR-1276, hsa-miR-6855-3p, hsa-miR-526b-5p, hsa-miR-425-3p, hsa-miR-1251-3p, hsa-miR-299-3p, hsa-let-7c-5p, hsa-miR-6879-5p, hsa-miR-8061, hsa-miR-371a-5p, hsa-miR-8063,
hsa-let-7c-3p, hsa-miR-548ar-3p, hsa-miR-105-5p, hsa-miR-4272, hsa-miR-1226-3p, hsa-miR-410-3p, hsa-miR-1271-5p, hsa-miR-10b-5p, hsa-miR-7-2-3p, hsa-miR-548aj-3p, hsa-miR-574-5p, hsa-miR-187-5p, hsa-miR-4729, hsa-miR-548x-5p, hsa-miR-4438, hsa-miR-421, hsa-miR-4708-5p, hsa-miR-505-3p, hsa-miR-548g-3p, hsa-miR-638, hsa-miR-7853-5p, hsa-miR-450a-1-3p, hsa-miR-4436b-3p, hsa-miR-520c-5p, hsa-miR-3179,
hsa-miR-6511a-5p, hsa-miR-2110, hsa-miR-4502, hsa-miR-573, hsa-miR-6501-3p, hsa-miR-6813-3p, hsa-miR-3682-5p, hsa-miR-4483, hsa-miR-522-5p, hsa-miR-33a-5p, hsa-miR-3198, hsa-miR-6856-3p, hsa-miR-6735-5p, hsa-miR-6878-5p, hsa-miR-335-5p, hsa-miR-4266, hsa-miR-6133, hsa-miR-7855-5p, hsa-miR-526b-3p, hsa-miR-106a-5p, hsa-miR-548u, hsa-miR-4659b-3p, hsa-miR-4520-3p, hsa-miR-6750-3p, hsa-miR-3614-5p,
hsa-miR-5680, hsa-miR-4647, hsa-miR-3620-3p, hsa-miR-4784, hsa-miR-19b-3p, hsa-miR-181b-5p, hsa-miR-8087, hsa-miR-3672, hsa-miR-3115, hsa-miR-8485, hsa-miR-181c-5p, hsa-miR-4538, hsa-miR-1285-5p, hsa-miR-302e, hsa-miR-1179, hsa-miR-223-5p, hsa-miR-744-5p, hsa-miR-4477a, hsa-miR-654-3p, hsa-miR-302a-5p, hsa-miR-1290, hsa-miR-136-5p, hsa-miR-1200, hsa-miR-3606-5p, hsa-miR-4435,
hsa-miR-4530, hsa-miR-6828-5p, hsa-miR-6811-3p, hsa-miR-484, hsa-miR-4766-5p, hsa-miR-4793-5p, hsa-miR-548ae-3p, hsa-miR-2113, hsa-miR-4700-3p, hsa-miR-493-3p, hsa-miR-6510-3p, hsa-miR-34b-3p, hsa-miR-374c-3p, hsa-miR-527, hsa-miR-548a-3p, hsa-miR-363-5p, hsa-miR-149-5p, hsa-miR-208a-3p, hsa-miR-562, hsa-miR-6770-5p, hsa-miR-320a-3p, hsa-miR-372-3p, hsa-miR-197-3p, hsa-miR-5584-3p, hsa-miR-513b-3p,
hsa-miR-22-5p, hsa-miR-4695-5p, hsa-miR-5196-3p, hsa-miR-6839-3p, hsa-miR-6866-3p, hsa-miR-92b-3p, hsa-miR-4267, hsa-miR-5007-5p, hsa-miR-548aw, hsa-miR-3691-5p, hsa-miR-208b-3p, hsa-miR-4260, hsa-miR-324-3p, hsa-miR-5089-5p, hsa-miR-145-5p, hsa-miR-3688-3p, hsa-miR-4714-3p, hsa-miR-5695, hsa-miR-3661, hsa-miR-411-5p, hsa-miR-5571-5p, hsa-miR-4314, hsa-miR-5692b, hsa-miR-6499-3p, hsa-miR-6728-5p,
hsa-miR-6858-5p, hsa-miR-373-5p, hsa-miR-548g-5p, hsa-miR-3671, hsa-miR-122-5p, hsa-miR-935, hsa-miR-4496, hsa-miR-5006-3p, hsa-miR-4668-3p, hsa-let-7b-3p, hsa-miR-26b-5p, hsa-miR-98-5p, hsa-miR-23b-3p, hsa-miR-1185-2-3p, hsa-miR-17-3p, hsa-miR-891a-3p, hsa-miR-3139, hsa-miR-92a-2-5p, hsa-miR-6748-5p, hsa-miR-200a-3p, hsa-miR-877-3p, hsa-miR-4649-3p, hsa-miR-3652, hsa-miR-7107-5p, hsa-miR-141-3p,
hsa-miR-34a-3p, hsa-miR-708-5p, hsa-miR-548q, hsa-miR-211-5p, hsa-miR-129-2-3p, hsa-miR-4694-3p, hsa-miR-665, hsa-miR-3136-5p, hsa-miR-320c, hsa-miR-6792-5p, hsa-miR-5088-5p, hsa-miR-1193, hsa-miR-31-5p, hsa-miR-506-3p, hsa-miR-6802-5p, hsa-miR-6510-5p, hsa-miR-6844, hsa-miR-424-5p, hsa-miR-7976, hsa-miR-5195-3p, hsa-miR-6515-5p, hsa-miR-93-5p, hsa-miR-6504-3p, hsa-miR-626, hsa-miR-608,
hsa-miR-4713-3p, hsa-miR-644a, hsa-miR-1273h-3p, hsa-miR-3616-5p, hsa-miR-18a-3p, hsa-miR-4722-3p, hsa-miR-374a-3p, hsa-miR-5697, hsa-miR-6757-3p, hsa-miR-8084, hsa-miR-6793-5p, hsa-miR-1275, hsa-miR-603, hsa-miR-6127, hsa-miR-4684-5p, hsa-miR-4755-5p, hsa-miR-127-3p, hsa-miR-3529-3p, hsa-miR-548e-3p, hsa-miR-33b-5p, hsa-miR-3658, hsa-miR-619-5p, hsa-miR-1915-3p, hsa-miR-3940-5p, hsa-miR-4261,
hsa-miR-6865-5p, hsa-miR-6514-3p, hsa-miR-1245b-5p, hsa-miR-4446-5p, hsa-miR-520d-3p, hsa-miR-1470, hsa-miR-4632-5p, hsa-miR-4667-3p, hsa-miR-548t-3p, hsa-miR-4510, hsa-miR-4638-3p, hsa-miR-499a-5p, hsa-miR-6507-3p, hsa-miR-6747-5p

microRNA set: nucleosome (GO:0000786)
